Organism: Xenopus tropicalis
Source: Alliance of Genome Resources disease annotations
Evidence codes: IEA electronic annotation

Associated genes (1):
- fras1: implicated via orthology, IEA based on FRAS1 (Hsa)

Disease: Fraser syndrome 1
A Fraser syndrome that has material basis in homozygous or compound heterozygous mutation in the FRAS1 gene on chromosome 4q21.21.
Identifier: DOID:0111405
Synonyms: CRYPTOPHTHALMOS SYNDROME; FRAS1-RELATED DISORDERS; FRASRS1
Parent terms: is a Fraser syndrome
